Organism: Homo sapiens
Source: Harmonizome dataset CCLE Cell Line Gene Expression Profiles
Set type: cell line
Association: gene-cell line associations by differential expression of gene across cell lines
Measurement: gene expression by microarray

High expression (107):
- CLOCK (clock circadian regulator)
- POLR2B (RNA polymerase II subunit B)
- EXOC1 (exocyst complex component 1)
- AASDH (aminoadipate-semialdehyde dehydrogenase)
- CEP135 (centrosomal protein 135)
- TMEM165 (transmembrane protein 165)
- SRP72 (signal recognition particle 72)
- NOA1 (nitric oxide associated 1)
- PAICS (phosphoribosylaminoimidazole carboxylase and phosphoribosylaminoimidazolesuccinocarboxamide synthase)
- PPAT (phosphoribosyl pyrophosphate amidotransferase)
- CHIC2 (cysteine rich hydrophobic domain 2)
- C11orf40 (chromosome 11 putative open reading frame 40)
- NDP (norrin cystine knot growth factor NDP)
- SRD5A3 (steroid 5 alpha-reductase 3)
- GINM1 (glycosylated integral membrane protein 1)
- ZPLD1 (zona pellucida like domain containing 1)
- ATP6V1G3 (ATPase H+ transporting V1 subunit G3)
- B4GALT7 (beta-1,4-galactosyltransferase 7)
- CHI3L1 (chitinase 3 like 1)
- NDST3 (N-deacetylase and N-sulfotransferase 3)
- AP2M1 (adaptor related protein complex 2 subunit mu 1)
- TSHZ2 (teashirt zinc finger homeobox 2)
- DSEL (dermatan sulfate epimerase like)
- IFT74 (intraflagellar transport 74)
- GLT8D1 (glycosyltransferase 8 domain containing 1)
- SPINK6 (serine peptidase inhibitor Kazal type 6)
- SPINK13 (serine peptidase inhibitor Kazal type 13)
- ROM1 (retinal outer segment membrane protein 1)
- PRAF2 (PRA1 domain family member 2)
- HTR2A (5-hydroxytryptamine receptor 2A)
- CDH9 (cadherin 9)
- LINC01551 (long independently transcribed non-coding RNA 1551)
- C1GALT1C1 (C1GALT1 specific chaperone 1)
- ARL9 (ARF like GTPase 9)
- HOPX (HOP homeobox)
- LRRC17 (leucine rich repeat containing 17)
- CLN5 (CLN5 lysosomal BMP synthase)
- RASD2 (RASD family member 2)
- GRIA3 (glutamate ionotropic receptor AMPA type subunit 3)
- GPC6 (glypican 6)
- TCEAL3 (transcription elongation factor A like 3)
- UGGT2 (UDP-glucose glycoprotein glucosyltransferase 2)
- PDZD11 (PDZ domain containing 11)
- PDC (phosducin)
- SLC25A14 (solute carrier family 25 member 14)
- MAGED1 (MAGE family member D1)
- MBTPS2 (membrane bound transcription factor peptidase, site 2)
- YIPF5 (Yip1 domain family member 5)
- PRDX4 (peroxiredoxin 4)
- WDR31 (WD repeat domain 31)
- ODAD2 (outer dynein arm docking complex subunit 2)
- CYP26B1 (cytochrome P450 family 26 subfamily B member 1)
- BEND6 (BEN domain containing 6)
- SLC16A2 (solute carrier family 16 member 2)
- DMRTA2 (DMRT like family A2)
- UFSP2 (UFM1 specific peptidase 2)
- LOC286437 (uncharacterized LOC286437)
- ZNF385D (zinc finger protein 385D)
- STAG3L4 (STAG3 cohesin complex component like 4 (pseudogene))
- EFHC2 (EF-hand domain containing 2)
- LAMA4 (laminin subunit alpha 4)
- RAP1A (RAP1A, member of RAS oncogene family)
- TMEM107 (transmembrane protein 107)
- HEMK2 (HemK methyltransferase 2, ETF1 glutamine and histone H4 lysine)
- GOSR2 (golgi SNAP receptor complex member 2)
- PDCL2 (phosducin like 2)
- FLOT1 (flotillin 1)
- ARSK (arylsulfatase family member K)
- ATG5 (autophagy related 5)
- HS3ST3B1 (heparan sulfate-glucosamine 3-sulfotransferase 3B1)
- TREML4 (triggering receptor expressed on myeloid cells like 4)
- PIGX (phosphatidylinositol glycan anchor biosynthesis class X)
- MCFD2 (multiple coagulation factor deficiency 2, ER cargo receptor complex subunit)
- NKAIN3 (sodium/potassium transporting ATPase interacting 3)
- C7orf25 (chromosome 7 open reading frame 25)
- CA9 (carbonic anhydrase 9)
- SFRP2 (secreted frizzled related protein 2)
- AGA (aspartylglucosaminidase)
- SURF4 (surfeit 4)
- ELFN2 (extracellular leucine rich repeat and fibronectin type III domain containing 2)
- SPATA7 (spermatogenesis associated 7)
- OSCP1 (organic solute carrier partner 1)
- STC1 (stanniocalcin 1)
- DIRAS3 (DIRAS family GTPase 3)
- DCBLD1 (discoidin, CUB and LCCL domain containing 1)
- LMLN (leishmanolysin like peptidase)
- ADAM12 (ADAM metallopeptidase domain 12)
- PLP2 (proteolipid protein 2)
- TOR1B (torsin family 1 member B)
- ANPEP (alanyl aminopeptidase, membrane)
- DYNLT5 (dynein light chain Tctex-type family member 5)
- TOR1A (torsin family 1 member A)
- HFE (homeostatic iron regulator)
- GNA12 (G protein subunit alpha 12)
- SP8 (Sp8 transcription factor)
- RCAN2 (regulator of calcineurin 2)
- MYPN (myopalladin)
- FAM20C (FAM20C golgi associated secretory pathway kinase)
- PLXDC1 (plexin domain containing 1)
- ANXA10 (annexin A10)
- ULBP2 (UL16 binding protein 2)
- ENG (endoglin)
- EQTN (equatorin)
- ATP7A (ATPase copper transporting alpha)
- CYB5D2 (cytochrome b5 domain containing 2)
- MOCS2 (molybdenum cofactor synthesis 2)
- COPRS (coordinator of PRMT5 and differentiation stimulator)

Low expression (403):
TRAV20 FAM47A ADGRF2P CAPN10 LOC100505776 PAX7 CYP8B1 S100A7A TPH1 TFAP2B FBXL21P CIITA LHFPL4 LOC283038 XPNPEP2 PCDHA6 SLC6A20 CCNL1 LOC145837 HCRT BSND LINC02145 WFDC9 KLHDC7B MUC16
CNBP BPIFA3 CNOT11 LOC100131496 INO80D CACNA1D GABRG2 PCK1 ATP5MC3 CSTL1 FGL1 CDH23 CSDE1 CYP11A1 LHX3 TTBK1 MYO7A LDB3 ANKRD31 EPB42 RACGAP1P1 ZNF32-AS3 INTS4 PRR30 LAIR1
FSCN3 GRIN2D BAIAP3 KCNJ13 GPD1 RORC RNASE6 FLT4 TEC ZNF587 ANKRD2 KLHDC7A KCNV2 TMEM176A POU2F1 FAM217A FOXH1 PYY2 TAS2R16 PRSS37 CASR XKR4 MAP1LC3C HTR3C IBSP
PPBP OR51B4 NEU2 NPC1L1 MSL2 CHRNB4 GRB7 LMNTD2 UBE2D3 GPRC5D SPATA8 FUT2BP OR2B3 PRAC1 PRMT2IP HCK OR8D1 RTL9 ASB12 BCL2L15 LOC100507156 TTC22 ADGRF5 TEX26-AS1 DPPA2
PIK3CG APOL4 HEYL RXFP2 AAA1 CES3 FAM168B GABRG1 MDGA2 IL1RAPL2 ARMC8 ZXDC ULK3 RBM39 CASP5 LENG9 DLD AKAP14 VSTM1 DNAAF6 SPATA31F2P KCNMB1 DENND3 HSD3B2 WNT4
HCLS1 SEPTIN3 MGC2889 BTBD16 ZBTB39 KRTAP4-4 EYA1 TMEM252 TRIML2 MBL2 VIPR2 SNCG ABLIM2 CCDC63 LINC00421 GOLT1A POGK EBF2 BAZ2A CABP5 EFCAB13 ABCG8 GTF2E1 ZKSCAN2 FBXO39
LOC148696 CEACAM6 RXFP3 GABRB2 CASQ1 PILRA CCNT2 DIRAS1 DPPA5 EMB LINC00113 IL23A TMEM212 LOC100129098 LINC03040 CYP4F12 LOC648691 LINC00308 CHRNA4 ASPA LOC400958 LOC100506406 XG ANKRD34C CD19
FGF3 FLJ32790 TRMT44 ZNF804B CPEB3 CYP17A1 KLK15 TRBV25-1 SLC33A1 NBEAL2 MAPK8IP3 ITSN2 ORM2 LRRC3 FOXN1 SPMIP5 KRABD1-AS1 RHO HTR1B AKAP19 NPVF DCHS2 FER1L6-AS1 ZNF414 KCNS2
GLT1D1 EXOC3L2 PCDHGA1 RASL12 PP12719 LOC400692 BCAS1 CLDN20 UMPS U2SURP DCC LHFPL5 CFAP74 KLHL34 DPYSL5 SRRM4 NFATC4 SFT2D3 PARP8 OR5I1 SIAH2 SPRR2C TM6SF2 MADCAM1 TET3
RSPH6A ACSBG1 KLK1 OPN5 LOC285423 CALR3 COX6B2 C11orf21 C15orf32 PAX2 KRTDAP PLA1A PLSCR2 AARS2 GCNT7 ZNF695 CIMAP1A OSTCP1 MROH6 RNF149 KIF5A SLC23A1 CATSPERT ADH6 UBASH3A
HTR3A PLCB1 LOC100130502 MC2R JAKMIP3 MIDN P2RY8 TRIM40 CPLX1 ADAM22 GARIN2 ALLC LOC283588 CSMD1 GNGT1 WDR33 DCAF17 RGMA FEZF2 LYL1 LINC00290 EIF2A ANKRD65 ENOSF1 COX6A2
MANEAL LOC100505474 RPH3A GTPBP3 CD1B EPN3 GPRC6A ALPK3 ZC3H11A INSM2 SAMD3 DLG2 FSCN2 CATSPERE DRD3 ADAM30 GPR6 UNC45B TMEM132E LPAR4 SERP1 LGR5 SPATA18 SCN3B SPATA31F1
CASS4 CRP DHDDS LOC339685 CTXN3 RBP4 ZNF592 SPPL3 TEX26 KANK3 RNF10 WDR72 NMD3 GLP1R CCDC184 LINC00102 KRT4 CD163 CAPN8 LRRC63 ZNF219 PCDHB1 ABCD2 MS4A6A CTLA4
PCDHGA9 ZBTB16 MAP3K1 KLK13 ADCYAP1R1 COX4I2 NHLRC3 LOC284395 TNNI1 SIGLEC5 E2F2 MOBP TRDC SLC29A2 KRTAP9-9 CLK1 GMNC LOC100130264 APLNR TAAR3P CA14 IL5RA CNGB3 SCGB1A1 ALOXE3
ARHGDIG RFTN2 KNCN DMRTB1 VMA22 TMEM277P NNAT ATP2A3 LOC285095 TRIM15 CA6 TKTL1 LOC100507461 RNF13 CALHM1 WFIKKN2 ASMTL-AS1 KNG1 LHCGR FREM3 CIAO1 RNF217-AS1 IL36RN CBLN2 GH2
RPL37A BAHD1 SYT6 ADH1B SOX8 COX5B CSF2 LY6D TMEM266 PAX9 CES5A C3orf49 TTLL6 LRRC8B IL19 IL3 LEFTY2 PCDH1 ACOT6 LINC00540 DHX15 RB1 ADIPOQ NLRC4 DAPP1
LOC285768 PCNP DISP3

Gene set: SW1783
disease: astrocytoma (Cell Line Ontology, CLO_0009191)
